Organism: Bos taurus
Source: Gene Ontology annotations
Aspect: biological process
Evidence codes: IEA electronic annotation

Genes annotated directly (1):
- CYP7B1 (cytochrome P450 family 7 subfamily B member 1): involved in, IEA

GO term: B cell chemotaxis
The directed movement of a B cell guided by a specific chemical concentration gradient. Movement may be towards a higher concentration (positive chemotaxis) or towards a lower concentration (negative chemotaxis).
Identifier: GO:0035754
Parent terms: is a lymphocyte chemotaxis
